microRNA set: TBK1
Species: Homo sapiens
Database: miEAA, NPInter mature

microRNAs (65):
- hsa-miR-503-5p
- hsa-miR-30d-3p
- hsa-miR-559
- hsa-miR-590-3p
- hsa-miR-409-3p
- hsa-miR-567
- hsa-miR-4500
- hsa-miR-513a-3p
- hsa-miR-1238-3p
- hsa-miR-144-3p
- hsa-miR-3171
- hsa-miR-338-3p
- hsa-miR-30e-3p
- hsa-miR-3157-5p
- hsa-miR-412-3p
- hsa-miR-1279
- hsa-miR-466
- hsa-miR-508-3p
- hsa-miR-15b-3p
- hsa-miR-548j-5p
- hsa-miR-214-3p
- hsa-miR-646
- hsa-miR-448
- hsa-miR-3145-3p
- hsa-miR-362-3p
- hsa-miR-4275
- hsa-miR-497-3p
- hsa-miR-7153-5p
- hsa-miR-568
- hsa-miR-3120-3p
- hsa-miR-3163
- hsa-miR-27a-3p
- hsa-miR-374b-3p
- hsa-miR-16-2-3p
- hsa-miR-140-3p
- hsa-miR-223-3p
- hsa-miR-4307
- hsa-miR-374a-3p
- hsa-miR-493-3p
- hsa-miR-548n
- hsa-miR-27b-3p
- hsa-miR-3065-3p
- hsa-miR-410-3p
- hsa-miR-944
- hsa-miR-195-3p
- hsa-miR-33a-3p
- hsa-miR-761
- hsa-miR-2053
- hsa-miR-922
- hsa-miR-653-5p
- hsa-miR-643
- hsa-miR-4326
- hsa-miR-141-3p
- hsa-miR-4291
- hsa-miR-543
- hsa-miR-297
- hsa-miR-337-3p
- hsa-miR-340-3p
- hsa-miR-30b-3p
- hsa-miR-92a-1-5p
- hsa-miR-424-3p
- hsa-miR-577
- hsa-miR-3149
- hsa-miR-4282
- hsa-miR-142-3p
